microRNA set: GO0006629 lipid metabolic process
Species: Homo sapiens
Database: miEAA, miRWalk GO mature

microRNAs (130):
hsa-miR-33b-5p, hsa-miR-324-5p, hsa-miR-140-3p, hsa-miR-18a-3p, hsa-miR-484, hsa-miR-519d-3p, hsa-miR-320a-3p, hsa-miR-760, hsa-miR-19a-3p, hsa-miR-1-3p, hsa-miR-30b-5p, hsa-miR-26b-3p, hsa-miR-148b-3p, hsa-miR-744-5p, hsa-miR-93-5p, hsa-miR-708-5p, hsa-miR-1229-3p, hsa-miR-26a-5p, hsa-miR-331-3p, hsa-miR-15a-5p, hsa-miR-141-3p, hsa-let-7f-5p, hsa-miR-92b-3p, hsa-miR-10a-5p, hsa-miR-18b-5p,
hsa-miR-449a, hsa-miR-324-3p, hsa-miR-1301-3p, hsa-miR-877-5p, hsa-miR-27b-3p, hsa-miR-769-3p, hsa-miR-423-5p, hsa-miR-98-5p, hsa-miR-149-5p, hsa-miR-532-5p, hsa-miR-361-5p, hsa-let-7d-5p, hsa-miR-193b-3p, hsa-miR-210-3p, hsa-miR-223-3p, hsa-miR-27a-3p, hsa-miR-375-3p, hsa-miR-221-3p, hsa-miR-16-5p, hsa-miR-197-3p, hsa-miR-101-3p, hsa-miR-18a-5p, hsa-let-7e-5p, hsa-miR-3176, hsa-miR-30a-5p,
hsa-miR-214-3p, hsa-miR-335-5p, hsa-miR-183-5p, hsa-miR-155-5p, hsa-miR-100-5p, hsa-miR-29b-3p, hsa-miR-320c, hsa-miR-133b, hsa-miR-93-3p, hsa-miR-25-3p, hsa-miR-29a-3p, hsa-miR-19b-3p, hsa-let-7a-5p, hsa-miR-34b-5p, hsa-miR-17-5p, hsa-miR-146b-5p, hsa-miR-204-5p, hsa-miR-550a-5p, hsa-miR-32-5p, hsa-miR-28-5p, hsa-miR-21-5p, hsa-miR-7-5p, hsa-miR-23a-3p, hsa-let-7b-5p, hsa-miR-342-5p,
hsa-miR-769-5p, hsa-miR-940, hsa-miR-24-3p, hsa-miR-765, hsa-miR-758-3p, hsa-miR-92b-5p, hsa-miR-222-3p, hsa-miR-34a-5p, hsa-miR-296-3p, hsa-miR-26b-5p, hsa-miR-125b-5p, hsa-miR-365a-3p, hsa-miR-99a-5p, hsa-miR-186-5p, hsa-miR-28-3p, hsa-miR-22-3p, hsa-miR-629-5p, hsa-let-7c-5p, hsa-miR-23b-3p, hsa-miR-20a-5p, hsa-miR-877-3p, hsa-miR-99b-3p, hsa-miR-20b-5p, hsa-miR-96-5p, hsa-miR-124-3p,
hsa-miR-766-3p, hsa-miR-663a, hsa-miR-30c-5p, hsa-miR-30c-2-3p, hsa-miR-130a-3p, hsa-miR-500a-5p, hsa-miR-378a-5p, hsa-miR-505-3p, hsa-miR-10b-5p, hsa-miR-935, hsa-miR-196a-5p, hsa-miR-130b-3p, hsa-miR-196b-5p, hsa-miR-33a-5p, hsa-miR-425-5p, hsa-miR-15b-5p, hsa-miR-125a-5p, hsa-miR-128-3p, hsa-miR-92a-3p, hsa-miR-192-5p, hsa-miR-181a-5p, hsa-miR-378a-3p, hsa-miR-215-5p, hsa-miR-138-5p, hsa-miR-185-5p,
hsa-miR-34c-5p, hsa-miR-302a-3p, hsa-miR-9-5p, hsa-miR-369-5p, hsa-miR-615-3p
